Organism: Xenopus tropicalis
Source: Gene Ontology annotations
Aspect: biological process
Evidence codes: IEA electronic annotation

Genes annotated directly (1):
- rab5c (RAB5C, member RAS oncogene family): acts upstream of or within, IEA

GO term: hematopoietic stem cell proliferation
The expansion of a hematopoietic stem cell population by cell division. A hematopoietic stem cell is a stem cell from which all cells of the lymphoid and myeloid lineages develop.
Identifier: GO:0071425
Synonyms: hemopoietic stem cell proliferation
Parent terms: is a stem cell proliferation; part of hemopoiesis
